Disease: Bethlem myopathy 2
Species: Homo sapiens
Database: GenCC gene-disease validity submissions
Identifier: MONDO:0034022

Genes (1):
- COL12A1 (collagen type XII alpha 1 chain): strong (autosomal dominant, Labcorp Genetics (formerly Invitae)) PMID:24334604 PMID:24334769; supportive (autosomal dominant, Orphanet) PMID:28306225 PMID:28306229
